Organism: Gallus gallus
Source: miEAA, miRBase Seed family mature

microRNAs (1):
gga-miR-1456-3p

microRNA set: GGGGUCG
